FZD7 (Homo sapiens): relations recorded in MSigDB transcription factor motif sets

FZD7 has its expression controlled by E4F1; FOXO4; HNF4A; LEF1; LHX3; MAZ; NKX2-1; PAX4; SP1; VSX1.